Organism: Xenopus laevis
Source: Alliance of Genome Resources disease annotations
Further genes annotated only to more specific terms: 605
Evidence codes: IEA electronic annotation

Associated genes (53):
- adipoq.L (adiponectin, C1Q and collagen domain containing L homeolog): marker via orthology, IEA based on ADIPOQ (Hsa)
- adipoq.S (adiponectin, C1Q and collagen domain containing S homeolog): marker via orthology, IEA based on ADIPOQ (Hsa)
- bche.L (butyrylcholinesterase L homeolog): marker via orthology, IEA based on BCHE (Hsa)
- bche.S (butyrylcholinesterase S homeolog): marker via orthology, IEA based on BCHE (Hsa)
- bchel.L (butyrylcholinesterase like L homeolog): marker via orthology, IEA based on BCHE (Hsa)
- bchel.S: marker via orthology, IEA based on BCHE (Hsa)
- bdnf.L (brain-derived neurotrophic factor L homeolog): implicated via orthology, IEA based on BDNF (Hsa)
- bdnf.S (brain-derived neurotrophic factor S homeolog): implicated via orthology, IEA based on BDNF (Hsa)
- chmp2b.L (charged multivesicular body protein 2B L homeolog): implicated via orthology, IEA based on CHMP2B (Hsa)
- chmp2b.S (charged multivesicular body protein 2B S homeolog): implicated via orthology, IEA based on CHMP2B (Hsa)
- e2f1.L (E2F transcription factor 1 L homeolog): marker via orthology, IEA based on E2F1 (Hsa)
- e2f1.S (E2F transcription factor 1 S homeolog): marker via orthology, IEA based on E2F1 (Hsa)
- egfr.L (epidermal growth factor receptor L homeolog): marker via orthology, IEA based on EGFR (Hsa)
- egfr.S (epidermal growth factor receptor S homeolog): marker via orthology, IEA based on EGFR (Hsa)
- epo.L (erythropoietin L homeolog): implicated via orthology, IEA based on EPO (Hsa)
- epo.S (erythropoietin S homeolog): implicated via orthology, IEA based on EPO (Hsa)
- fus.L (FUS RNA binding protein L homeolog): implicated via orthology, IEA based on FUS (Hsa)
- fus.S (FUS RNA binding protein S homeolog): implicated via orthology, IEA based on FUS (Hsa)
- gc.S (group-specific component (vitamin D binding protein) S homeolog): marker via orthology, IEA based on GC (Hsa)
- grn.L (granulin L homeolog): implicated via orthology, IEA based on GRN (Hsa)
- gsr.L (glutathione reductase L homeolog): marker via orthology, IEA based on GSR (Hsa)
- hmgcr.L (3-hydroxy-3-methylglutaryl-CoA reductase L homeolog): implicated via orthology, IEA based on HMGCR (Hsa)
- hmgcr.S (3-hydroxy-3-methylglutaryl-CoA reductase S homeolog): implicated via orthology, IEA based on HMGCR (Hsa)
- hsp90aa1.L (heat shock protein 90kDa alpha family class A member 1 L homeolog): marker via orthology, IEA based on HSP90AA1 (Hsa)
- igf1r.L (insulin like growth factor 1 receptor L homeolog): implicated via orthology, IEA based on IGF1R (Hsa)
- igf1r.S (insulin like growth factor 1 receptor S homeolog): implicated via orthology, IEA based on IGF1R (Hsa)
- insr.L (insulin receptor L homeolog): marker via orthology, IEA based on INSR (Hsa)
- insr.S (insulin receptor S homeolog): marker via orthology, IEA based on INSR (Hsa)
- irs1.L (insulin receptor substrate 1 L homeolog): implicated via orthology, IEA based on IRS1 (Hsa)
- irs1.S (insulin receptor substrate 1 S homeolog): implicated via orthology, IEA based on IRS1 (Hsa)
- lrp8.L (LDL receptor related protein 8 L homeolog): implicated via orthology, IEA based on LRP8 (Hsa)
- lrp8.S (LDL receptor related protein 8 S homeolog): implicated via orthology, IEA based on LRP8 (Hsa)
- lrpap1.L (LDL receptor related protein associated protein 1 L homeolog): implicated via orthology, IEA based on LRPAP1 (Hsa)
- mapt.L (microtubule associated protein tau L homeolog): implicated via orthology, IEA based on MAPT (Hsa)
- mapt.S (microtubule associated protein tau S homeolog): implicated via orthology, IEA based on MAPT (Hsa)
- nefl.L (neurofilament light chain L homeolog): marker via orthology, IEA based on NEFL (Hsa)
- nefl.S (neurofilament light chain S homeolog): marker via orthology, IEA based on NEFL (Hsa)
- nos2.L (nitric oxide synthase 2 L homeolog): implicated via orthology, IEA based on NOS2 (Hsa)
- nos2.S (nitric oxide synthase 2 S homeolog): implicated via orthology, IEA based on NOS2 (Hsa)
- notch4.S (notch 4 S homeolog): implicated via orthology, IEA based on NOTCH4 (Hsa)
- npy.L (neuropeptide Y L homeolog): marker via orthology, IEA based on NPY (Hsa)
- npy.S (neuropeptide Y S homeolog): marker via orthology, IEA based on NPY (Hsa)
- optn.L (optineurin L homeolog): marker via orthology, IEA based on OPTN (Hsa)
- optn.S (optineurin S homeolog): marker via orthology, IEA based on OPTN (Hsa)
- pdgfb.L (platelet derived growth factor subunit B L homeolog): marker via orthology, IEA based on PDGFB (Hsa)
- pdgfb.S (platelet derived growth factor subunit B S homeolog): marker via orthology, IEA based on PDGFB (Hsa)
- pla2g7.L (phospholipase A2 group VII L homeolog): marker via orthology, IEA based on PLA2G7 (Hsa)
- tardbp.L (TAR DNA binding protein L homeolog): marker via orthology, IEA based on TARDBP (Hsa)
- tardbp.S (TAR DNA binding protein S homeolog): marker via orthology, IEA based on TARDBP (Hsa)
- vcp.L (valosin containing protein L homeolog): implicated via orthology, IEA based on VCP (Hsa)
- vcp.S (valosin containing protein S homeolog): implicated via orthology, IEA based on VCP (Hsa)
- vldlr.L (very low density lipoprotein receptor L homeolog): implicated via orthology, IEA based on VLDLR (Hsa)
- vldlr.S (very low density lipoprotein receptor S homeolog): implicated via orthology, IEA based on VLDLR (Hsa)

Disease: dementia
A cognitive disorder resulting from a loss of brain function affecting memory, thinking, language, judgement and behavior.
Identifier: DOID:1307
Synonyms: Amentia; amentias; dementias; familial dementia; familial dementias; senile paranoid dementia
Parent terms: is a cognitive disorder; is a Diseases of the Aged
Child terms with annotated genes: deafness-dystonia-optic neuronopathy syndrome (1); MAST syndrome (2); ITM2B-related cerebral amyloid angiopathy 2 (1); hereditary sensory neuropathy type 1E (2); Huntington's disease-like 2 (1); amyotrophic lateral sclerosis-parkinsonism/dementia complex 1 (2); Kohlschutter-Tonz syndrome (2); Alzheimer's disease (530); Creutzfeldt-Jakob disease (22); Lewy body dementia (35); Huntington's disease (118); Gerstmann-Straussler-Scheinker syndrome (2); vascular dementia (33); Frontotemporal Lobar Degeneration (46)
